Set: HP_EXOPHORIA
Species: Homo sapiens
Database: MSigDB 2026.2.Hs, Human Phenotype Ontology
Description: Exophoria. A form of strabismus with one or both eyes deviated outward to a milder degree than with exotropia. []
Exact source: HP:0025313

Members (8):
- AFF4 (ALF transcription elongation factor 4)
- GJA5 (gap junction protein alpha 5)
- GJA8 (gap junction protein alpha 8)
- HACE1 (HECT domain and ankyrin repeat containing E3 ubiquitin protein ligase 1)
- PORCN (porcupine O-acyltransferase)
- RAB3A (RAB3A, member RAS oncogene family)
- RNH1 (ribonuclease/angiogenin inhibitor 1)
- TRAPPC11 (trafficking protein particle complex subunit 11)
